# 2810407C02Rik

Organism: Mus musculus
Source: miEAA, miRTarBase mature

microRNAs (2):
mmu-miR-297a-5p, mmu-miR-324-3p
